# positive regulation of protein ubiquitination

Organism: Homo sapiens
Source: Harmonizome dataset GO Biological Process Annotations 2015
Set type: biological process

Any process that activates or increases the frequency, rate or extent of the addition of ubiquitin groups to a protein. (Gene Ontology, GO_0031398)

Genes (148):
- HSPBP1 (HSPA (Hsp70) binding protein 1)
- PSMD2 (proteasome 26S subunit ubiquitin receptor, non-ATPase 2)
- PSMA1 (proteasome 20S subunit alpha 1)
- PSMD14 (proteasome 26S subunit, non-ATPase 14)
- PSMB3 (proteasome 20S subunit beta 3)
- PSME3 (proteasome activator subunit 3)
- UBA52 (ubiquitin A-52 residue ribosomal protein fusion product 1)
- PSMB9 (proteasome 20S subunit beta 9)
- PSMD10 (proteasome 26S subunit, non-ATPase 10)
- MTA1 (metastasis associated 1)
- PSMB5 (proteasome 20S subunit beta 5)
- PIN1 (peptidylprolyl cis/trans isomerase, NIMA-interacting 1)
- PSMF1 (proteasome inhibitor subunit 1)
- CUL1 (cullin 1)
- PRKN (parkin RBR E3 ubiquitin protein ligase)
- FGFR3 (fibroblast growth factor receptor 3)
- CAV3 (caveolin 3)
- FBXW7 (F-box and WD repeat domain containing 7)
- FZR1 (fizzy and cell division cycle 20 related 1)
- RIPK2 (receptor interacting serine/threonine kinase 2)
- UBE3A (ubiquitin protein ligase E3A)
- CDC26 (cell division cycle 26)
- PSMD11 (proteasome 26S subunit, non-ATPase 11)
- UBE2S (ubiquitin conjugating enzyme E2 S)
- PRICKLE1 (prickle planar cell polarity protein 1)
- PSME2 (proteasome activator subunit 2)
- PSMA6 (proteasome 20S subunit alpha 6)
- SPHK1 (sphingosine kinase 1)
- CCNB1 (cyclin B1)
- MAGEC2 (MAGE family member C2)
- SMAD7 (SMAD family member 7)
- PSMA8 (proteasome 20S subunit alpha 8)
- FBXO5 (F-box protein 5)
- LRRK2 (leucine rich repeat kinase 2)
- PSME1 (proteasome activator subunit 1)
- PINK1 (PTEN induced kinase 1)
- DISC1 (DISC1 scaffold protein)
- PSMC5 (proteasome 26S subunit, ATPase 5)
- PSMB6 (proteasome 20S subunit beta 6)
- AIMP2 (aminoacyl tRNA synthetase complex interacting multifunctional protein 2)
- PTK2 (protein tyrosine kinase 2)
- PSMB7 (proteasome 20S subunit beta 7)
- PSMA3 (proteasome 20S subunit alpha 3)
- PSMC2 (proteasome 26S subunit, ATPase 2)
- PSMC3 (proteasome 26S subunit, ATPase 3)
- TRIB3 (tribbles pseudokinase 3)
- CDK9 (cyclin dependent kinase 9)
- RNF180 (ring finger protein 180)
- PSMC6 (proteasome 26S subunit, ATPase 6)
- ANAPC5 (anaphase promoting complex subunit 5)
- BRCA1 (BRCA1 DNA repair associated)
- TRAF6 (TNF receptor associated factor 6)
- PSMA2 (proteasome 20S subunit alpha 2)
- FBXO22 (F-box protein 22)
- PSMD12 (proteasome 26S subunit, non-ATPase 12)
- CCDC22 (CCC complex scaffolding subunit CCDC22)
- BCL10 (BCL10 immune signaling adaptor)
- ANAPC4 (anaphase promoting complex subunit 4)
- PSMD13 (proteasome 26S subunit, non-ATPase 13)
- CDC20 (cell division cycle 20)
- PSME4 (proteasome activator subunit 4)
- RNF139 (ring finger protein 139)
- MAPK15 (mitogen-activated protein kinase 15)
- SENP2 (SUMO specific peptidase 2)
- ARRB2 (arrestin beta 2)
- PSMB10 (proteasome 20S subunit beta 10)
- RCHY1 (ring finger and CHY zinc finger domain containing 1)
- PTK2B (protein tyrosine kinase 2 beta)
- CDC14B (cell division cycle 14B)
- PSMD9 (proteasome 26S subunit, non-ATPase 9)
- ANGPT1 (angiopoietin 1)
- NSMCE3 (NSE3 component of SMC5/6 complex)
- SPRTN (SprT-like N-terminal domain)
- TOPORS (TOP1 binding arginine/serine rich protein, E3 ubiquitin ligase)
- TRIM67 (tripartite motif containing 67)
- PSMA7 (proteasome 20S subunit alpha 7)
- PAXIP1 (PAX interacting protein 1)
- PSMD6 (proteasome 26S subunit, non-ATPase 6)
- CDC27 (cell division cycle 27)
- PSMD7 (proteasome 26S subunit, non-ATPase 7)
- CTR9 (CTR9 component of Paf1/RNA polymerase II complex)
- ARRDC3 (arrestin domain containing 3)
- TBC1D7 (TBC1 domain family member 7)
- PSMB2 (proteasome 20S subunit beta 2)
- TSPYL5 (TSPY like 5)
- PSMB8 (proteasome 20S subunit beta 8)
- PSMB11 (proteasome subunit beta 11)
- CLU (clusterin)
- SEPTIN4 (septin 4)
- ANAPC7 (anaphase promoting complex subunit 7)
- SUMO3 (small ubiquitin like modifier 3)
- ARRDC4 (arrestin domain containing 4)
- SKP1 (S-phase kinase associated protein 1)
- RNF40 (ring finger protein 40)
- AXIN1 (axin 1)
- NDFIP2 (Nedd4 family interacting protein 2)
- FANCI (FA complementation group I)
- RNF111 (ring finger protein 111)
- PSMD4 (proteasome 26S subunit ubiquitin receptor, non-ATPase 4)
- UBE2L3 (ubiquitin conjugating enzyme E2 L3)
- SMURF1 (SMAD specific E3 ubiquitin protein ligase 1)
- STUB1 (STIP1 homology and U-box containing protein 1)
- UBB (ubiquitin B)
- NHLRC1 (NHL repeat containing E3 ubiquitin protein ligase 1)
- ANAPC10 (anaphase promoting complex subunit 10)
- ADRB2 (adrenoceptor beta 2)
- RPS27A (ribosomal protein S27a)
- ANAPC2 (anaphase promoting complex subunit 2)
- XIAP (X-linked inhibitor of apoptosis)
- RASSF5 (Ras association domain family member 5)
- FKBP1A (FKBP prolyl isomerase 1A)
- PSMC1 (proteasome 26S subunit, ATPase 1)
- CDC16 (cell division cycle 16)
- COMMD1 (copper metabolism domain containing 1)
- ANAPC1 (anaphase promoting complex subunit 1)
- BTRC (beta-transducin repeat containing E3 ubiquitin protein ligase)
- BIRC2 (baculoviral IAP repeat containing 2)
- PTEN (phosphatase and tensin homolog)
- TICAM1 (TIR domain containing adaptor molecule 1)
- UBE2N (ubiquitin conjugating enzyme E2 N)
- WFS1 (wolframin ER transmembrane glycoprotein)
- RNF20 (ring finger protein 20)
- EGF (epidermal growth factor)
- CDC23 (cell division cycle 23)
- UBE2E1 (ubiquitin conjugating enzyme E2 E1)
- PSMD5 (proteasome 26S subunit, non-ATPase 5)
- CDK1 (cyclin dependent kinase 1)
- AVPR2 (arginine vasopressin receptor 2)
- PSMA5 (proteasome 20S subunit alpha 5)
- UBE2D1 (ubiquitin conjugating enzyme E2 D1)
- PLK1 (polo like kinase 1)
- UBE2C (ubiquitin conjugating enzyme E2 C)
- MALT1 (MALT1 paracaspase)
- UBC (ubiquitin C)
- BIRC3 (baculoviral IAP repeat containing 3)
- PSMB1 (proteasome 20S subunit beta 1)
- PELI1 (pellino E3 ubiquitin protein ligase 1)
- NDFIP1 (Nedd4 family interacting protein 1)
- PSMA4 (proteasome 20S subunit alpha 4)
- STRA13
- PSMD1 (proteasome 26S subunit, non-ATPase 1)
- PSMB4 (proteasome 20S subunit beta 4)
- PSMD3 (proteasome 26S subunit, non-ATPase 3)
- HSPA5 (heat shock protein family A (Hsp70) member 5)
- CDK5RAP3 (CDK5 regulatory subunit associated protein 3)
- PSMD8 (proteasome 26S subunit, non-ATPase 8)
- ANAPC11 (anaphase promoting complex subunit 11)
- PSMC4 (proteasome 26S subunit, ATPase 4)

Link: http://amigo.geneontology.org/amigo/term/GO:0031398
